# Synthesis of PA

Organism: Rattus norvegicus
Source: Reactome, Enrichment Map gene sets
Note: members projected from human orthologs

Genes (38):
- Agpat2 (1-acylglycerol-3-phosphate O-acyltransferase 2)
- Pla2r1 (phospholipase A2 receptor 1)
- Agpat3 (1-acylglycerol-3-phosphate O-acyltransferase 3)
- Pla2g2f (phospholipase A2, group IIF)
- Lpcat1 (lysophosphatidylcholine acyltransferase 1)
- Pla2g12a (phospholipase A2, group XIIA)
- Agpat4 (1-acylglycerol-3-phosphate O-acyltransferase 4)
- Gpat4 (glycerol-3-phosphate acyltransferase 4)
- Acp6 (acid phosphatase 6, lysophosphatidic)
- Pla2g4a (phospholipase A2 group 4A)
- Pld2 (phospholipase D2)
- Agpat5 (1-acylglycerol-3-phosphate O-acyltransferase 5)
- Pla2g4b (phospholipase A2 group IVB)
- Gpd1 (glycerol-3-phosphate dehydrogenase 1)
- Gpam (glycerol-3-phosphate acyltransferase, mitochondrial)
- Pla2g10 (phospholipase A2, group X)
- Pla2g4d (phospholipase A2 group IVD)
- Liph (lipase H)
- Miga1 (mitoguardin 1)
- Gpat2 (glycerol-3-phosphate acyltransferase 2, mitochondrial)
- Pla2g1b (phospholipase A2 group IB)
- Gnpat (glyceronephosphate O-acyltransferase)
- Gpd2 (glycerol-3-phosphate dehydrogenase 2)
- Ddhd1 (DDHD domain containing 1)
- Lpcat4 (lysophosphatidylcholine acyltransferase 4)
- Gpat3 (glycerol-3-phosphate acyltransferase 3)
- Gpd1l (glycerol-3-phosphate dehydrogenase 1 like)
- Pla2g2d (phospholipase A2, group IID)
- Alpi (alkaline phosphatase, intestinal)
- Lipi (lipase I)
- Agpat1 (1-acylglycerol-3-phosphate O-acyltransferase 1)
- Lclat1 (lysocardiolipin acyltransferase 1)
- Pld6 (phospholipase D family, member 6)
- Miga2 (mitoguardin 2)
- Pla2g5 (phospholipase A2, group V)
- Ddhd2 (DDHD domain containing 2)
- Pla2g2a (phospholipase A2 group IIA)
- Pld1 (phospholipase D1)

Identifier: R-RNO-1483166.1
